Organism: Drosophila melanogaster
Source: FlyBase gene groups

Members (5):
CCDC53, FAM21, Strump, SWIP, wash

Gene group: Wasp and scar homolog complex (WASH-C)
Identifier: FBgg0000508
